# synaptic vesicle cycle

Organism: Homo sapiens
Source: miEAA, miRPathDB GO Biological process mature

microRNAs (1):
- hsa-miR-6818-5p
